8MGBA
Homo sapiens, Harmonizome dataset CCLE Cell Line Gene CNV Profiles

Set type: cell line
Association: gene-cell line associations by copy number variation of gene across cell lines
Measurement: copy number variation by microarray

High copy number (1008):
SLC9A1, RPA2, SFN, PIGV, ZDHHC18, GPATCH3, GPN2, ARID1A, FAM76A, IFI6, PPP1R8, SCARNA1, STX12, NR0B2, NUDC, KDF1, PTAFR, TRNP1, TENT5B, FGR, SMPDL3B, MIR550A3, DPY19L2P3, ZNRF2P2, LOC646762,
RNU11, GMEB1, EBI3, SNORD99, SNORA61, SNHG12, SNORA16A, SNORA44, RAB42, MED18, TAF12, PHACTR4, XKR8, TRNAU1AP, THEMIS2, SNHG3, RCC1, AHDC1, DNAJC8, ATP5IF1, SESN2, TMIGD2, SHD, FSD1, MPND,
STAP2, SH3GL1, YJU2, RUNX3, HMGN2, MIR1976, RPS6KA1, MIR4746, UBXN6, CHAF1A, PLIN4, HDGFL2, YTHDF2, TMEM200B, SRSF4, MIR378F, HNRNPR, EPB41, HTR1D, ID3, RPL11, ELOA, E2F2, ELOA-AS1, GALE,
LYPLA2, HMGCL, PITHD1, FUCA1, CNR2, CLIC4, MDS2, WDTC1, EYA3, MECR, PTPRU, RPL21P28, ZNF436-AS1, ZNF436, TCEA3, ASAP3, LOC644961, DPP9, DPP9-AS1, NIPAL3, RCAN3AS, RCAN3, IL22RA1, STPG1, IFNLR1,
LOC284632, GRHL3, PDIK1L, LOC646471, MTFR1L, SELENON, PAQR7, AUNIP, MIR3917, SLC30A2, TRIM63, LDLRAP1, STMN1, EXTL1, PAFAH2, MAN1C1, LRG1, PLIN5, OPRD1, C1QB, MIR4684, C1QC, C1QA, EPHA8, TEX46,
MIR3115, MIR4253, KDM1A, EPHB2, LUZP1, SRRM1, FCN3, SYTL1, CD164L2, MAP3K6, TMEM222, GPR3, ALPL, SRSF10, PNRC2, SYF2, MYOM3, LOC100506801, RAP1GAP, USP48, MIR7-3, MIR7-3HG, TICAM1, ARRDC5, PLIN3,
FEM1A, MACO1, SEMA6B, DHDDS, LIN28A, FAM110D, ZNF593, CNKSR1, CATSPER4, SH3BGRL3, CEP85, RHCE, ECE1, LDLRAD2, WNT4, ZBTB40, MATN1-AS1, MATN1, HSPG2, FAM43B, PEF1, COL16A1, CAMK2N1, MUL1, LINC01141,
HP1BP3, SH2D5, KIF17, PINK1, DDOST, MAP3K11, TIPE1, MYDGF, EHBP1L1, KCNK7, TRAPPC13, TRIM23, NCMAP, EIF4G3, CD52, UBXN11, CRYBG2, ZNF683, MIR548AC, ARHGEF19, CPLANE2, SPATA21, LDC1P, SERINC2, SDC3,
LINC01226, MIR4420, LAPTM5, TINAGL1, HCRTR1, MIR4254, VWA5B1, RSRP1, SGTB, RRAGB, FAM229A, MARCKSL1, TSSK3, BSDC1, GPX7, NECAP2, NKAIN1, SZRD1, SNRNP40, ZCCHC17, FABP3, SNORD103C, SNORD103B, SNORD103A, PADI6,
PADI4, RCC2, SHISAL2A, NBPF3, TMEM50A, FBXO42, ANKLE2, LCK, KPNA6, NLN, CDA, ADGRB2, EPHA2, COA7, ZYG11B, CSMD2-AS1, HMGB4, CROCCP3, ORC1, PRPF38A, CC2D1B, ZBTB8B, CAHM, DKFZp451B082, PACRG-AS1,
DMRTA2, HDAC1, OSBPL9, RNF11, C1orf185, CYP4A11, EPS15, CYP4X1, PADI1, KLHDC7A, SDHB, SPEN-AS1, PUM1, PADI2, IGSF21, ACTL8, SFPQ, CHFR, GOLGA3, TRABD2B, TMEM39B, ZYG11A, KHDRBS1, DCDC2B, CCDC28B,
EIF3I, IQCC, FAM167B, TMEM234, MTMR9LP, TXLNA, CDKN2C, MIR4695, ALDH4A1, TAS1R2, SPEN, SRARP, ZBTB17, C1orf94, QKI, MIR761, ZFYVE9, TUT4, FNDC5, S100PBP, TSLIG1, NHSL3, YARS1, SYNC, RBBP4,
PAX7, C1orf216, CLSPN, NRDC, NCDN, MIR3605, KIAA0319L, CYP4Z2P, CYP4B1, TTC39A, CYP4A22, CYP4Z1, ZBTB8A, ARHGEF10L, TXNDC12, BTF3L4, KTI12, RAB3B, FOXE3, FOXD2-AS1, FOXD2, CMPK1, TMEM51-AS1, ECHDC2, PODN,
SLC1A7, PTP4A2, SPOCD1, HSPB7, CLCNKB, FAM131C, CLCNKA, ZNF10, HPCA, TMEM54, TRIM62, AK2, AZIN2, TAL1, PDZK1IP1, LINC00853, STIL, ZNF362, DMRTB1, SLC25A3P1, TFAP2E, PSMB2, PHC2, ZMYM4, AGO4,
ZSCAN20, PACRG, TEX38, EFCAB14-AS1, EFCAB14, FAAHP1, GJB5, GJB4, ATPAF1, GJB3, GJA4, UQCRHL, CSMD2, CTRC, CASP9, CELA2B, CELA2A, EFHD2, FOXR2, ZNF605, ELAVL4, MAGOH, CZIB, CPT2, SCP2,
PADI3, ZNF268, RNF19B, SLC25A34, FBLIM1, TMEM82, AGMAT, DNAJC16, SLC71A1, SLC35A3, SASS6, AGL, SKINT1L, SLC5A9, AGO1, ASB17, TEKT2, COL8A2, ADPRS, TMEM69, HPDL, MUTYH, TOE1, MMACHC, PRDX1,
CCDC163, NASP, RPS15AP10, CCDC17, GPBP1L1, KNCN, MKNK1-AS1, DMBX1, MKNK1, MOB3C, ZNF140, NSUN4, FAAH, DNAJB4, GIPC2, ZMYM1, MAP7D1, TRAPPC3, IFI44, MFAP2, WASF2, IFI44L, PTGFR, ALG6, TMEM35B,
LOC653160, DLEU2L, ITGB3BP, PGM1, ATP13A2, SLC35D1, ZNF26, LOC100507564, FOXD3, LINC00910, LINC00466, IL12RB2, IL23R, SERBP1, LRRC39, NDC1, RNU5D-1, RNU5E-1, BEND5, IFFO2, DDI2, DBT, UROD, HECTD3, ZSWIM5,
C1orf141, PIN1P1, PLPPR5, TRMT13, AGO3, MSH4, SNORD45A, SNORD45C, RABGGTB, SNORD45B, ACADM, LINC01144, TESK2, AKR1A1, MIR5698, PALMD, TSPAN1, KLHL27, LURAP1, POMGNT1, UQCRH, INSL5, DYNLT5, LRRC41, RAD54L,
CSF3R, LRP8, MIER1, DNAI4, MIR186, ZRANB2, ZRANB2-AS1, SLC44A5, ZMYM6, RPE65, DEPDC1, ANKRD13C-DT, LRRC40, PIGK, LRRC7, LINC00339, MIGA1, DIO1, IFT25, FAF1, DLGAP3, SMIM12, YIPF1, HK2, SEMA4F,
TMEM53, MIR5584, ZZZ3, ADGRL4, MIR553, TACR1, POLE4, RTCA, EIF2B3, ADGRL2, MIR3117, FUBP1, NEXN, SNX7, LHX8, FPGT, ERICH3, MIR4422, DOK1, M1AP, USP33, DNAJA1P5, GLIS1, MIR3671, MIR101-1,
NEGR1-IT1, AUP1, LOXL3, HTRA2, KIF2C, SNORD46, SNORD55, BEST4, SNORD38B, SNORD38A, RPS8, DYNLT4, BTBD19, PLK3, PLPP3, PRKAA2, PTCH2, DNAJC6, SLC9A9, RAVER2, STK40, OLFM3, TTC4, ATG4C, ANGPTL3,
ANKRD13C, MIR4794, EFCAB7, AK4, MIR1262, DIRAS3, EVA1B, MNMIP1, WLS, CTH, GPR158, CELA3A, MIR5000, ZNF84, RNF220, ST6GALNAC3, EXTL2, CDC42, TACSTD2, OMA1, LOC100507634, MIR137, MIR2682, LSM10, PLPPR4,
C8B, MRPS15, SLC30A7, DPH5, S1PR1, MIR5095, MIR137HG, USP24, GADD45A, ARMH1, PTGER3, GNG12, FYB2, SRSF11, MIR4255, MROH7, ST6GALNAC5, MROH7-TTC4, FHAD1, DOCK7, USP1, CYB5R5, MRPL37, CDCP2, L1TD1,
MIR4781, CACHD1, KANK4, LEPROT, TMEM59, LDLRAD1, SGIP1, GNG12-AS1, THRAP3, KLF17, EVA1A, DMAP1, ERI3, LOC729987, PDE4B, LOC100129620, NFIA, UOX, SAMD13, DNASE2B, FLJ31662, MYSM1, HSD52, ZNHIT6, GPR88,
LRIG2, C8A, OSCP1, PARS2, CCN1, AKR7A2P1, JUN, JUN-DT, VCAM1, LINC01349, TCEANC2, ACOT11, GRIK3, ROR1, SSBP3, BSND, TMEM61, MIR4426, PCSK9, MIR5581, ZC3H12A, MEAF6, TM2D1, RUMY4, PPIAL4G,
ANKRD20A12P, MAST2, LITATS1, CDC14A, PFN3, F12, GRK6, SLC34A1, PRR7-AS1, PRR7, RGS14, LMAN2, GNG5, RPF1, SSX2IP, CTBS, LINC01555, FAM151A, MCOLN2, LPAR3, MIR4711, CYP2J2, HOOK1, C1orf87, DAB1,
KAZN, PRKACB, TAFA3, RHOC, MOV10, PPM1J, CAPZA1, ST7L, LOC643441, FRRS1, AK5, LOC100129138, PTBP2, SLC16A1, PPCS, CCDC24, B4GALT2, DPH2, ATP6V0B, IPO13, ARTN, CEPT1, DRAM2, TTC22, ZRANB2-DT,
TTLL7, ODF2L, CLCA2, XPO4, WDR77, C1orf162, FAM193B, TMED9, PDLIM7, DDX41, DOK3, DBN1, COL24A1, SLC6A9, LINC01160, MIR4256, WNT2B, MGC27382, MED8, HYI, SZT2, RWDD3, GCFC2, MCOLN3, TLCD4,
AGBL4, DDX20, INKA2-AS1, INKA2, MIR4423, C1orf210, DNAI3, RSPO1, LOC646626, BCL10, SYDE2, C1orf52, MTF1, LINC01140, SNIP1, YRDC, C1orf122, MANEAL, DNALI1, ZMYND12, CHI3L2, DENND2D, LRIF1, CD53, LINC01343,
LMO4, CLCA4, EEF1AKMT1, CLCA1, UBE2U, MIR4499, OVGP1, ATP5PB, RAP1A, DHCR24, PPIH, CCDC30, YBX1, ZNF691, LOC100129924, C1orf50, P3H1, CLDN19, SVBP, ERMAP, SLC2A1-DT, PTPRF, KDM4A-AS1, KDM4A, CIMAP3,
PGBP, KCNA3, TYW3, TNNI3K, FPGT-TNNI3K, TLCD4-RWDD3, ALG14, TMEM125, EPHA10, GNL2, CELA3B, AIRIM, CDCA8, CNN3, LOC729970, BRDT, RNPC3, RIMKLA, INPP5B, MIR3659, C1orf146, BTBD8, EPHX4, LINC01364, RBM15,
LOC440600, RPAP2, GLMN, CLCA3P, CDC20, ELOVL1, FOXJ3, GUCA2A, GUCA2B, GBP3, SH3GLB1, SLC2A1, JAK1, SLC16A4, LAMTOR5, SELENOF, EBNA1BP2, CFAP144, PROK1, DPYD-AS1, CFAP57, IL17D, MAGI3, IFT88, GJB6,
SLC44A3, RAMP2-AS1, RAMP2, CNTD1, VPS25, WNK4, COA3, TSHB, TSPAN2, NBPF4, COL11A1, KCNC4, SNORD21, FHL3, UTP11, POU3F1, SF3A3, CYMP, KCNA2, KCNA10, CRYL1, MPL, TIE1, EDN2, LRRC8C-DT,
LRRC8C, LRRC8D, GEMIN8P4, GJA3, GJB2, CRYZ, SLC25A24, PLEKHM2, ST3GAL3, F3, VAV3-AS1, NUDT4B, LOC100131564, DR1, GFI1, EVI5, NGF, RNU6-52P, TUBA3C, LEPR, PHTF1, SYT6, RND2, VAT1, PTGES3L,
GCLM, MIR760, KYAT3, RBMXL1, RUNDC1, RPL27, GTF2B, IFI35, ZNF326, RPL5, SNORA66, MTF2, LINC00421, ANKRD26P3, MRPL19, LINC00442, PKN2, GBP5, GBP1P1, GBP6, LRRC8B, KCND3, BECN1, HIVEP3, AARSD1,
PTGES3L-AARSD1, GBP1, SIKE1, LINC00671, AOC2, AOC3, AOC4P, G6PC1, PSME3, LOC100129046, FNBP1L, EZH1, PSPC1, NHLH2, CASQ2, VANGL1, AKNAD1, GBP2, GBP7, TRIM33, ANKRD20A9P, TMED5, CCDC18, DIPK1A, UBL4B,
STRIP1, ALX3, SLC6A17, SYCP1, GPR61, SYPL2, CYB561D1, ATXN7L2, AMIGO1, GNAI3, ABCD3, NRAS, CSDE1, HFM1, CDC7, CSF1, HSP90B3P, MPHOSPH8, ABCA4, AHCYL1, SPATA42, GSTM3, EPS8L3, HENMT1, AMPD1,
DCLRE1B, GSTM4, OLFML3, HIPK1, AP4B1, BCL2L15, PTPN22, RSBN1, AP4B1-AS1, ZMYM2, EEIG2, GBP4, GPSM2, BCAS2, DNTTIP2, BCAR3, PRMT6, BARHL2, PSMA5, GNAT2, MIR197, MYCBP, RRAGC, SLC22A15, MAB21L3,
CIMAP2, ARHGAP29, FNDC7, PRPF38B, MIR320B1, CD2, CD58, DENND2C, ADORA3, NBPF6, ZNF644, MIR942, TTF2, TRIM45, CD101, AMPD2, PSRC1, MYBPHL, GJA9-MYCBP, GJA9, TPTE2, CELSR2, SARS1, SORT1, SNAR-H,
NEGR1, WDR47, STXBP3, MIR30C1, MIR30E, NFYC-AS1, CHIAP2, WDR3

Low copy number (208):
PLLP, ZNF460, ZNF471, SMIM17, ZSCAN5B, AURKC, USP29, ZNF583, PEG3-AS1, TRAPPC2B, ZNF667-AS1, ZNF71, ZNF548, ZNF543, ZNF470, ZFP28, ZSCAN5A, DUXA, ZIM3, GRM5-AS1, ZNF835, ZNF304, ZNF264, GALP, PEG3,
ZNF542P, SLCO1C1, ZNF547, ZIM2, ZNF667, ZNF444, ZNF805, ZNF582, ZNF582-DT, MIMT1, ZNF787, NUP205, SND1, ZNF135, ATXN7, GRM5, TEX26, CTNNAL1, TTYH3, RPS7P5, MIR5087, SOX2-OT, FH, SNORD115-7, RASGEF1A,
TMEM200A, TEAD4, CTTNBP2, CTNNB1, SNORD115-8, ADORA2A-AS1, PRAMEF11, EDAR, TUBA3E, MIR3123, LOC641367, ZNF100, AUTS2, SLC8A1, LOC649330, HNRNPCL1, PI4KAP2, CHRM3, LINC00938, LOC729506, TOX, AFF2, HCP5, HCG26, PRAMEF2,
LINC00507, ZNF43, SCAF11, MICA, DBX2, ZNF726, HAVCR1P1, ZNF208, ZNF98, ZNF729, ZNF676, RPRD1A, ARID2, RACGAP1P1, ZNF681, ZNF492, GOLGA2P9, PLEKHA8P1, ALK, SNORD115-5, SNORD115-12, SNORD115-9, LINC02393, ZNF254, RPSA2,
ZNF724, ZNF91, SNORD109A, SNORD109B, SNORD115-10, LINC01310, ZNF728, ANO6, ZNF99, NELL2, ZNF675, PEX14, FAM181B, CCDC90B, DDIAS, SNORA70E, PDE4DIP, RASSF2, ZNF462, PRCP, PCF11, RAB30-DT, RAB30, ANKRD42, MIR4300,
ELP4, UBE2Q2P16, EED, HIKESHI, CCDC81, IDO2, TMEM117, RB1, OR6B3, PRR21, OR6B2, ZNF257, MIR548AL, PRSS23, CCDC89, FRMPD2B, PICALM, MIR4786, FZD4, OR7E2P, CTSC, TMEM126A, PRAMEF1, CREBZF, TMEM126B,
NDUFA10, LOC100506368, RGS7, CES5A, SYTL2, NAALAD2, CHORDC1, TMEM135, RAB38, FOLH1B, MIR4490, TRIM64, FAM76B, CEP57, GOLGA2P7, LOC440300, COL26A1, TRIM77, IZUMO1R, ATG10, JRKL, HEPHL1, MED17, VSTM5, MIR1260B,
CCDC82, PIWIL4, SLC36A4, MTNR1B, CCDC3, CWC15, KDM4D, KDM4E, SRSF8, SNORD5, SNORA18, SNORD6, SCARNA9, SNORA32, SNORA25, TAF1D, MIR1304, SNORA1, SNORA8, SNORA40, ANKRD49, MRE11, GPR83, C11orf97, PANX1,
UBE2Q2P2, KDM4B, PTPRN2, TRIM49C, CEP295, BKGD, ARCN1, CCDC83
